# GO0043568 positive regulation of insulin like growth factor receptor signaling pathway

Organism: Homo sapiens
Source: miEAA, miRWalk GO mature

microRNAs (23):
- hsa-let-7b-5p
- hsa-let-7e
- hsa-let-7e-5p
- hsa-miR-122-5p
- hsa-miR-124-3p
- hsa-miR-125b-5p
- hsa-miR-1260b
- hsa-miR-140-5p
- hsa-miR-16-5p
- hsa-miR-17-5p
- hsa-miR-185-5p
- hsa-miR-21-5p
- hsa-miR-210-3p
- hsa-miR-26b-5p
- hsa-miR-27a-3p
- hsa-miR-320a-3p
- hsa-miR-331-3p
- hsa-miR-335-5p
- hsa-miR-34a-5p
- hsa-miR-375-3p
- hsa-miR-488-5p
- hsa-miR-7-5p
- hsa-miR-760
